Organism: Mus musculus
Source: Gene Ontology annotations
Aspect: biological process
Evidence codes: IMP mutant phenotype

Genes annotated directly (1):
- Peli3 (pellino 3): acts upstream of or within, IMP PMID:23892723

Further genes annotated to more specific terms (4):
Slc46a2, Tnfaip3, Slc15a4, Tlr4

GO term: regulation of nucleotide-binding oligomerization domain containing 1 signaling pathway
Any process that modulates the frequency, rate, or extent of the nucleotide-binding oligomerization domain containing 1 (NOD1) pathway.
Identifier: GO:0070428
Synonyms: regulation of NOD1 signaling pathway; regulation of nucleotide-binding oligomerization domain containing 1 signalling pathway
Parent terms: is a regulation of nucleotide-binding domain, leucine rich repeat containing receptor signaling pathway
Regulates: regulates nucleotide-binding oligomerization domain containing 1 signaling pathway
Child terms with annotated genes: negative regulation of nucleotide-binding oligomerization domain containing 1 signaling pathway (1); positive regulation of nucleotide-binding oligomerization domain containing 1 signaling pathway (3)
